abnormal pulmonary alveolus morphology
Mus musculus, Mouse Genome Informatics, Mammalian Phenotype annotations of single-gene genotypes

any structural anomaly of the small sac-like dilations of the distal airspace of the lung; they are present along the walls of the alveolar sacs, alveolar ducts and terminal bronchioles; gas exchange of oxygen and carbon dioxide between alveolar air and blood in the pulmonary capillaries takes place across the cell walls

Identifier: MP:0002270
Synonyms: abnormal pulmonary alveoli morphology; abnormal respiratory alveoli morphology; abnormal respiratory alveolus morphology
Parent terms: is a abnormal pulmonary acinus morphology
Child terms with annotated genes: atelectasis (110); overexpanded pulmonary alveolus (38); absent pulmonary alveoli (3); pulmonary alveolar edema (7); abnormal pulmonary alveolus epithelium morphology (68); abnormal pulmonary alveolus wall morphology (19); calcified pulmonary alveolus (2); pulmonary alveolar proteinosis (6)

Genes whose perturbation gives this phenotype (112):
- Abca1 (ATP-binding cassette, sub-family A member 1): Abca1<tm1Jdm>/Abca1<tm1Jdm> PMID:10760292
- Abca12 (ATP-binding cassette, sub-family A member 12): Abca12<tm1Shzu>/Abca12<tm1Shzu> PMID:18632686
- Abca3 (ATP-binding cassette, sub-family A member 3): Abca3<tm1Dgen>/Abca3<tm1Dgen> PMID:17540762
- Ada (adenosine deaminase): Ada<tm1Vlr>/Ada<tm1Vlr> PMID:7670465
- Adgrf5 (adhesion G protein-coupled receptor F5): Adgrf5<tm1Shiro>/Adgrf5<tm1Shiro> PMID:23922714; Adgrf5<tm1.2Jpbs>/Adgrf5<tm1.2Jpbs> PMID:23590306
- Adra2b (adrenergic receptor, alpha 2b): Adra2b<tm1Gsb>/Adra2b<tm1Gsb> PMID:20729197
- Aff4 (AF4/FMR2 family, member 4): Aff4<tm1Nosa>/Aff4<tm1Nosa> PMID:16024815
- Ap3b1 (adaptor-related protein complex 3, beta 1 subunit): Ap3b1<pe>/Ap3b1<pe> PMID:10193444
- Apoe (apolipoprotein E): Apoe<tm1Unc>/Apoe<tm1Unc> PMID:18344414
- Asah1 (N-acylsphingosine amidohydrolase 1): Asah1<tm1Medin>/Asah1<tm1Medin> PMID:23681708
- Atp23 (ATP23 metallopeptidase and ATP synthase assembly factor homolog): Atp23<em1Cya>/Atp23<em1Cya> PMID:35682694
- Atp7a (ATPase, copper transporting, alpha polypeptide): Atp7a<Mo-blo>/Y PMID:937819
- Atxn1l (ataxin 1-like): Atxn1l<tm2.1Hzo>/Atxn1l<tm2.1Hzo> PMID:22014525
- B4galt1 (UDP-Gal:betaGlcNAc beta 1,4- galactosyltransferase, polypeptide 1): B4galt1<tm1Shur>/B4galt1<tm1Shur> PMID:9013935
- Bloc1s6 (biogenesis of lysosomal organelles complex-1, subunit 6, pallidin): Bloc1s6<pa>/Bloc1s6<pa> PMID:12009785
- Bmpr2 (bone morphogenetic protein receptor type 2): Bmpr2<tm1Kmi>/Bmpr2<+> PMID:15286002
- Cav2 (caveolin 2): Cav2<tm1Mls>/Cav2<tm1Mls> PMID:11884617
- Ccn2 (cellular communication network factor 2): Ccn2<tm1Kml>/Ccn2<tm1Kml> PMID:18213577
- Cebpa (CCAAT/enhancer binding protein alpha): Cebpa<tm1Gjd>/Cebpa<tm1Gjd> PMID:11683182; Cebpa<tm1Kgx>/Cebpa<tm1Kgx> PMID:8798745
- Celsr3 (cadherin, EGF LAG seven-pass G-type receptor 3): Celsr3<tm1Agof>/Celsr3<tm1Agof> PMID:15778712
- Cftr (CF transmembrane conductance regulator): Cftr<tm1Unc>/Cftr<tm1Unc> PMID:9399953
- Cic (capicua transcriptional repressor): Cic<Gt(XE565)Byg>/Cic<Gt(XE565)Byg> PMID:22014525
- Cited2 (Cbp/p300-interacting transactivator, with Glu/Asp-rich carboxy-terminal domain, 2): Cited2<tm1Ycy>/Cited2<tm1Ycy> PMID:18358466
- Clic5 (chloride intracellular channel 5): Clic5<jbg>/Clic5<jbg> PMID:17021174
- Col2a1 (collagen, type II, alpha 1): Col2a1<tm1Prc>/Col2a1<tm1Prc> PMID:7590256; Col2a1<Dmm>/Col2a1<Dmm> PMID:8192242
- Crb3 (crumbs family member 3): Crb3<tm1.2Bmar>/Crb3<tm1.2Bmar> PMID:24164893
- Crebbp (CREB binding protein): Crebbp<tm2Pkb>/Crebbp<tm2Pkb> PMID:16237459
- Csf2 (colony stimulating factor 2 (granulocyte-macrophage)): Csf2<tm1Ard>/Csf2<tm1Ard> PMID:8202532; Csf2<tm1Mlg>/Csf2<tm1Mlg> PMID:8171324
- Csf2rb (colony stimulating factor 2 receptor, beta, low-affinity (granulocyte-macrophage)): Csf2rb<tm1Mur>/Csf2rb<tm1Mur> PMID:8839836; Csf2rb<tm1Mur>/Csf2rb<tm1Mur> PMID:7697542
- Dhcr7 (7-dehydrocholesterol reductase): Dhcr7<tm1Gst>/Dhcr7<tm1Gst> PMID:15005800
- Dkc1 (dyskeratosis congenita 1, dyskerin): Dkc1<tm1Ppp>/Y PMID:12522253
- Dmrt2 (doublesex and mab-3 related transcription factor 2): Dmrt2<tm1Rjo>/Dmrt2<tm1Rjo> PMID:16387292
- Dok7 (docking protein 7): Dok7<tm1Yyam>/Dok7<tm1Yyam> PMID:16794080
- Dppa4 (developmental pluripotency associated 4): Dppa4<tm1.1Hjf>/Dppa4<tm1.1Hjf> PMID:19332562
- Edn2 (endothelin 2): Edn2<tm1Ywa>/Edn2<tm1Ywa> PMID:23676500
- Egfr (epidermal growth factor receptor): Egfr<tm1Rdk>/Egfr<tm1Rdk> PMID:7630400
- Esr2 (estrogen receptor 2 (beta)): Esr2<tm1Unc>/Esr2<tm1Unc> PMID:14612399
- Fbln1 (fibulin 1): Fbln1<Gt(XST011)Byg>/Fbln1<Gt(XST011)Byg> PMID:18538758
- Fbln5 (fibulin 5): Fbln5<tm1Eno>/Fbln5<tm1Eno> PMID:11805834; Fbln5<tm1Krc>/Fbln5<tm1Krc> PMID:11805835
- Fbn1 (fibrillin 1): Fbn1<tm1Rmz>/Fbn1<tm1Rmz> PMID:9326947; Fbn1<Tsk>/Fbn1<+> PMID:1576433
- Fendrr (Foxf1 adjacent non-coding developmental regulatory RNA): Fendrr<tm1Vlcg>/Fendrr<tm1Vlcg> PMID:24381249
- Foxf1 (forkhead box F1): Foxf1<em1Vvk>/Foxf1<+> PMID:31199666
- Fstl1 (follistatin-like 1): Fstl1<tm1.2Mvdh>/Fstl1<tm1.2Mvdh> PMID:21826198; Fstl1<tm2.1(cre/ERT2)Mvdh>/Fstl1<tm2.1(cre/ERT2)Mvdh> PMID:21826198
- G3bp1 (G3BP stress granule assembly factor 1): G3bp1<tm1Tazi>/G3bp1<tm1Tazi> PMID:16166649
- Grb10 (growth factor receptor bound protein 10): Grb10<Gt(Betageo)1Ward>/Grb10<+> PMID:12829789
- Grem1 (gremlin 1, DAN family BMP antagonist): Grem1<tm1Azun>/Grem1<tm1Azun> PMID:15201225; Grem1<ld>/Grem1<ld> PMID:15198975
- Hbegf (heparin-binding EGF-like growth factor): Hbegf<tm1Dcl>/Hbegf<tm1Dcl> PMID:12773386
- Hck (Hck proto-oncogene, Src family tyrosine kinase): Hck<tm1Ern>/Hck<tm1Ern> PMID:12208875
- Hey2 (hairy/enhancer-of-split related with YRPW motif 2): Hey2<tm1Kkb>/Hey2<tm1Kkb> PMID:15297376
- Hif3a (hypoxia inducible factor 3, alpha subunit): Hif3a<tm1Mym>/Hif3a<tm1Mym> PMID:18070924
- Hoxa5 (homeobox A5): Hoxa5<tm1.2Ljea>/Hoxa5<tm1.2Ljea> PMID:17417799; Hoxa5<tm1Rob>/Hoxa5<tm1Rob> PMID:17003488
- Hoxc (homeobox C cluster): Hoxc<tm1Nogu>/Hoxc<tm1Nogu> PMID:10753520
- Hs6st1 (heparan sulfate 6-O-sulfotransferase 1): Hs6st1<tm1Kkm>/Hs6st1<tm1Kkm> PMID:17405882
- Hsd11b1 (hydroxysteroid 11-beta dehydrogenase 1): Hsd11b1<tm1Yko>/Hsd11b1<tm1Yko> PMID:12439781
- Inpp5d (inositol polyphosphate-5-phosphatase D): Inpp5d<tm1Dmt>/Inpp5d<tm1Dmt> PMID:21421839; Inpp5d<el20>/Inpp5d<el20> PMID:21421839
- Kl (klotho): Kl<kl>/Kl<kl> PMID:10615062
- Kmt5b (lysine methyltransferase 5B): Kmt5b<tm1.1Jnw>/Kmt5b<tm1.1Jnw> PMID:18676810
- Lfng (LFNG O-fucosylpeptide 3-beta-N-acetylglucosaminyltransferase): Lfng<tm1.2Egan>/Lfng<tm1.2Egan> PMID:19897741
- Lipa (lipase A, lysosomal acid type): Lipa<tm1Hodu>/Lipa<tm1Hodu> PMID:14644759
- Lmnb1 (lamin B1): Lmnb1<tm1Yxz>/Lmnb1<tm1Yxz> PMID:22116031
- Loxl3 (lysyl oxidase-like 3): Loxl3<tm1.1Jgao>/Loxl3<tm1.1Jgao> PMID:26307084
- Lpl (lipoprotein lipase): Lpl<tm1Bres>/Lpl<tm1Bres> PMID:8675619
- Ltbp4 (latent transforming growth factor beta binding protein 4): Ltbp4<Gt(U3Cre)1Vmel>/Ltbp4<Gt(U3Cre)1Vmel> PMID:12208849
- Lyz2 (lysozyme 2): Lyz2<tm1(HBEGF)Mtka>/Lyz2<+> PMID:17404282
- Man1a2 (mannosidase, alpha, class 1A, member 2): Man1a2<tm1.1Ahe>/Man1a2<tm1.1Ahe> PMID:17121831
- Mapk8ip3 (mitogen-activated protein kinase 8 interacting protein 3): Mapk8ip3<tm1Rjd>/Mapk8ip3<tm1Rjd> PMID:12897243
- Mcrip1 (MAPK regulated corepressor interacting protein 1): Mcrip1<tm1(KOMP)Vlcg>/Mcrip1<tm1(KOMP)Vlcg> PMID:31240265
- Meg3 (maternally expressed 3): Meg3<tm1Kono>/Meg3<+> PMID:19264764
- Mex3c (mex3 RNA binding family member C): Mex3c<Gt(DD0642)Wtsi>/Mex3c<Gt(DD0642)Wtsi> PMID:22357625
- Mmp14 (matrix metallopeptidase 14 (membrane-inserted)): Mmp14<tm1Hbh>/Mmp14<tm1Hbh> PMID:15739229; Mmp14<tm1Ktry>/Mmp14<tm1Ktry> PMID:15572153
- Morf4l1 (mortality factor 4 like 1): Morf4l1<tm1Kto>/Morf4l1<tm1Kto> PMID:15798182
- Nabp2 (nucleic acid binding protein 2): Nabp2<tm1.2Kkha>/Nabp2<tm1.2Kkha> PMID:23408915
- Nedd4l (neural precursor cell expressed, developmentally down-regulated gene 4-like): Nedd4l<tm1Shkr>/Nedd4l<tm1Shkr> PMID:21505443
- Nos3 (nitric oxide synthase 3, endothelial cell): Nos3<tm1Plh>/Nos3<tm1Plh> PMID:12588707; Nos3<tm1Plh>/Nos3<+> PMID:12588707
- Nr3c1 (nuclear receptor subfamily 3, group C, member 1): Nr3c1<tm1Gsc>/Nr3c1<tm1Gsc> PMID:14578211
- Pax3 (paired box 3): Pax3<tm1(FOXO1A)Gcg>/Pax3<+> PMID:12242297
- Pdgfra (platelet derived growth factor receptor, alpha polypeptide): Pdgfra<tm5Sor>/Pdgfra<tm5Sor> PMID:11782318
- Pdpn (podoplanin): Pdpn<tm1Mcws>/Pdpn<tm1Mcws> PMID:12654292
- Pkdcc (protein kinase domain containing, cytoplasmic): Pkdcc<tm1.1Mask>/Pkdcc<tm1.1Mask> PMID:19465597
- Pla2g15 (phospholipase A2, group XV): Pla2g15<tm1.1Jash>/Pla2g15<tm1.1Jash> PMID:16880524
- Polb (polymerase (DNA directed), beta): Polb<tm1Koy>/Polb<tm1Koy> PMID:10716939
- Prdx6 (peroxiredoxin 6): Prdx6<tm1Pgn>/Prdx6<tm1Pgn> PMID:12732627
- Prop1 (paired like homeodomain factor 1): Prop1<tm1Sac>/Prop1<tm1Sac> PMID:15459176
- Psen1 (presenilin 1): Psen1<tm1Shn>/Psen1<tm1Shn> PMID:9160754
- Ptger4 (prostaglandin E receptor 4 (subtype EP4)): Ptger4<tm1Sna>/Ptger4<tm1Sna> PMID:9600059
- Raf1 (Raf1 proto-oncogene, serine/threonine kinase): Raf1<tm1Zim>/Raf1<tm1Zim> PMID:9767153
- Rcn3 (reticulocalbin 3, EF-hand calcium binding domain): Rcn3<tm1Rzm>/Rcn3<tm1Rzm> PMID:26252542
- Robo1 (roundabout guidance receptor 1): Robo1<tm1Phr>/Robo1<tm1Phr> PMID:11734623
- Ror1 (receptor tyrosine kinase-like orphan receptor 1): Ror1<tm1Ymi>/Ror1<tm1Ymi> PMID:11713269
- Ror2 (receptor tyrosine kinase-like orphan receptor 2): Ror2<tm1Ymi>/Ror2<tm1Ymi> PMID:10651906
- Rspo2 (R-spondin 2): Rspo2<tm1Suda>/Rspo2<tm1Suda> PMID:19233133
- Sftpb (surfactant associated protein B): Sftpb<tm1Jaw>/Sftpb<tm1Jaw> PMID:7644495
- Sftpc (surfactant associated protein C): Sftpc<tm1Swg>/Sftpc<tm1Swg> PMID:12519727
- Sftpd (surfactant associated protein D): Sftpd<tm1Haw>/Sftpd<tm1Haw> PMID:9751757; Sftpd<tm1Jhf>/Sftpd<tm1Jhf> PMID:9774472
- Sgpl1 (sphingosine phosphate lyase 1): Sgpl1<Gt(OST58278)Lex>/Sgpl1<Gt(OST58278)Lex> PMID:19119317
- Slc27a4 (solute carrier family 27 (fatty acid transporter), member 4): Slc27a4<tm1Wsr>/Slc27a4<tm1Wsr> PMID:12821645; Slc27a4<tm1.1Wsr>/Slc27a4<tm1.1Wsr> PMID:12821645
- Smpd1 (sphingomyelin phosphodiesterase 1, acid lysosomal): Smpd1<tm1Wst>/Smpd1<tm1Wst> PMID:7600574
- Smpd3 (sphingomyelin phosphodiesterase 3, neutral): Smpd3<fro>/Smpd3<fro> PMID:22945695
- Snx5 (sorting nexin 5): Snx5<Gt(XA155)Byg>/Snx5<Gt(XA155)Byg> PMID:23526992
- Sp3 (trans-acting transcription factor 3): Sp3<tm1Sus>/Sp3<tm1Sus> PMID:10675334
- Sp6 (trans-acting transcription factor 6): Sp6<tm1.1Ibmm>/Sp6<tm1.1Ibmm> PMID:18297738
- Ssr3 (signal sequence receptor, gamma): Ssr3<tm1Ryn>/Ssr3<tm1Ryn> PMID:21246656
- Tab1 (TGF-beta activated kinase 1/MAP3K7 binding protein 1): Tab1<tm1Geny>/Tab1<tm1Geny> PMID:12464436; Tab1<tm1.1Mis>/Tab1<tm1.1Mis> PMID:18693278
- Tgfb3 (transforming growth factor, beta 3): Tgfb3<tm1Jhg>/Tgfb3<tm1Jhg> PMID:7493022
- Tie1 (tyrosine kinase with immunoglobulin-like and EGF-like domains 1): Tie1<tm1Sato>/Tie1<tm1Sato> PMID:9683559
- Timp3 (tissue inhibitor of metalloproteinase 3): Timp3<tm1Rkho>/Timp3<tm1Rkho> PMID:11560951
- Tlr4 (toll-like receptor 4): Tlr4<Lps-d>/Tlr4<Lps-d> PMID:17053835; Tlr4<tm1Aki>/Tlr4<tm1Aki> PMID:17053835; Tlr4<lps-del>/Tlr4<lps-del> PMID:17053835
- Tns3 (tensin 3): Tns3<Gt(XK294)Byg>/Tns3<Gt(XK294)Byg> PMID:15733665
- Trip11 (thyroid hormone receptor interactor 11): Trip11<m1Mawa>/Trip11<m1Mawa> PMID:20089971
- Trps1 (transcriptional repressor GATA binding 1): Trps1<tm1.1Shiv>/Trps1<tm1.1Shiv> PMID:12446778
- Xrcc2 (X-ray repair complementing 2): Xrcc2<tm1Jtk>/Xrcc2<tm1Jtk> PMID:11118202
- Zmynd10 (zinc finger, MYND domain containing 10): Zmynd10<tm1(KOMP)Wtsi>/Zmynd10<tm1(KOMP)Wtsi> PMID:29601588

Further genes annotated to more specific terms (136):
Abcg1, Ace2, Adamts18, Agrn, Ahr, Anp32b, Atg101, Bid, Bmper, Borcs5, Bpnt2, cab, Cav1, Cby1, Cdk10, Cebpg, Chd2, Cldn18, Clec1b, Copa, Ctcf, Ctsa, Cxcr4, Cyld, Cyp1a2,
Dock1, Dph1, Dpp4, Ecel1, Efemp2, Eln, Emb, Epas1, Errfi1, Ezh2, Fam20a, Fbxw8, Foxc2, Foxp2, Fut8, Gad1, Gcn1, Glce, Gli2, Golga2, Gprasp3, Grin1, Gskip, Gyg1, Hat1,
Hells, Hhip, Hmgb1, Hnrnpa3, Hopx, Hps1, Hspa5, Igf1, Igf1r, Irx1, Itga8, Itgb6, Kcnq2, Kdm6a, Kif5a, Lamp3, Lhx4, Lox, Loxl1, Lpcat1, Lrp2, Lrp4, Lrrk2, Lyst, Madd,
Mapk6, Mnx1, Mrap, Msn, Mus81, Mymx, Ndst1, Neurod1, Nfib, Nkx2-1, Nmnat2, Npas3, Npc1, Npc2, Oga, Pald1, Pcnt, Pdgfa, Pecam1, Phf14, Plagl1, Plxnd1, Psen2, Ptges3, Pth1r,
Pthlh, Rab38, Rassf9, Rc3h1, S1pr3, Sc5d, Serpina1, Slc12a5, Slc2a10, Slc32a1, Slc35c1, Slc5a3, Slit3, Socs1, Spag17, Spta1, Srsf5, Stac3, Stk40, Syk, Syne1, Szt1, Tcf21, Tgfb2, Th,
Tmem38b, Tmtc3, Trex1, Tshz3, Upk1a, Vamp5, Vegfa, Wfdc2, Wnt7b, Wt1, Wwtr1
